Organism: Homo sapiens
Source: Enrichr library BioPlex 2017
Set type: proteins that physically interact with the named protein or belong to its complex
Resource: http://bioplex.hms.harvard.edu/

Genes (20):
- ZACN (zinc activated ion channel)
- TM4SF20 (transmembrane 4 L six family member 20)
- FSHR (follicle stimulating hormone receptor)
- SGCD (sarcoglycan delta)
- TMPRSS11B (transmembrane serine protease 11B)
- HTR3A (5-hydroxytryptamine receptor 3A)
- CHRM3 (cholinergic receptor muscarinic 3)
- VIPR2 (vasoactive intestinal peptide receptor 2)
- GABRE (gamma-aminobutyric acid type A receptor subunit epsilon)
- MAS1 (MAS1 proto-oncogene, G protein-coupled receptor)
- IPPK (inositol-pentakisphosphate 2-kinase)
- ATP1B3 (ATPase Na+/K+ transporting subunit beta 3)
- FADS3 (fatty acid desaturase 3)
- CD3E (CD3 epsilon subunit of T-cell receptor complex)
- REEP5 (receptor accessory protein 5)
- LPAR1 (lysophosphatidic acid receptor 1)
- ATP6V0C (ATPase H+ transporting V0 subunit c)
- HTR2C (5-hydroxytryptamine receptor 2C)
- HTR3C (5-hydroxytryptamine receptor 3C)
- TPRA1 (transmembrane protein adipocyte associated 1)

Gene set: C10orf35
